Gene list: auditory cortex
Species: Homo sapiens
Database: Harmonizome dataset TISSUES Text-mining Tissue Protein Expression Evidence Scores
Description: The region of the cerebral cortex that receives auditory data from the medial geniculate body. (BRENDA Tissue and Enzyme Source Ontology, BTO_0004343)
Set type: tissue
Association: protein-tissue associations from automated text-mining of biomedical literature
Measurement: association by text-mining

Genes (174):
PVALB, ATP6AP1, CALB1, NAA10, NMUR2, FOS, ACHE, FMN1, GRIN2B, GNPTAB, COBLL1, GABRA5, ZNF185, SMUG1, MARCHF7, GAD2, SLC17A6, PCLAF, METTL13, BLOC1S6, STT3A, TCEA1, SERPINA2, SYNGR1, DCBLD2,
EGR1, CHRNB3, PCBD1, EIF4G2, CHAT, ARC, GRM3, SLC17A7, CHRNA4, KCNT1, OTOF, LIPF, PTH2, OTOA, FXYD7, PLPP6, RICTOR, NGEF, POU3F4, KIAA0319, NOTCH1, DOK3, CALB2, KALRN, SDF4,
CYP26C1, PRSS3, CYP4F22, NFE2L3, LARGE2, AGA, CREM, PPP3R1, MMUT, TPGS2, FMR1, TFF3, PTPRK, RPS19, DGAT2L6, GRIN2A, HGS, BDNF, GABRB3, CHRNE, DNM2, SST, PTH2R, KLHL17, PMEL,
SLC30A3, CLEC4A, MMP17, MBD1, ZFHX3, PSD, GPR39, TPT1, MCPH1, RND1, PPP1R9B, NEFM, PORCN, GAD1, ATG4C, ICAM5, RBBP9, HNMT, NCBP1, FGG, PCDH15, DRD2, SLC12A6, ASPM, VEZF1,
CTBP2, SIRT5, SYP, CHRM1, WASF3, BHLHE40, TMEM245, SIRT7, TMBIM6, HTR1B, DECR1, DTNBP1, SIRT4, BHLHE41, BCHE, DYNC1I2, AHSG, NR1D1, ATP1A1, NF2, CDH23, FANCL, DYNC1H1, ALDH5A1, SNAP25,
NCS1, ITM2B, DLX1, NDRG1, GRIA3, SIRT6, CTBS, PICK1, CYP26B1, ALYREF, MAGEC1, KCNQ4, SYCN, EPHA7, TH, COX5A, ENO3, IRF6, DGCR8, CLIP1, PCDH11Y, SLC6A4, GPR176, SEMG1, DPYSL2,
PCDH11X, NPFF, DRD1, NEFL, HPN, GABBR1, WNT7B, WDR20, AKAP13, KCNK9, MYRF, SAT1, ROBO1, DLD, SIRT3, CCK, GRM5, KLK4, UBC, BSN, SIRT2, RPS27A, FXYD1, SIRT1
